Organism: Homo sapiens
Source: Harmonizome dataset PFOCR Pathway Figure Associations 2023
Set type: pathway

Genes (19):
FADD, TLR2, PTEN, TRAF2, CALR, CRK, TAPBP, STAT1, SKP2, RHO, SFN, IL10, FAS, BID, CDKN1A, TANK, RHOA, CDC37, NFKB2

Gene list: PMC2672935__F2
Regulated molecules in canonical signalling pathways identified by IPA (Pathway Figure Optical Character Recognition, )
Study: PMC2672935
Link: https://pfocr.wikipathways.org/figures/PMC2672935__F2.html
